GOBP_PHENOL_CONTAINING_COMPOUND_METABOLIC_PROCESS
Homo sapiens, MSigDB 2026.2.Hs, GO biological process

phenol-containing compound metabolic process

Exact source: GO:0018958

Members (92):
ABAT, ALDH2, ALDH9A1, APPL1, ASIP, ATP7A, CDH3, CHRNB2, CITED1, COMT, CPQ, CRYM, CTNS, CTSB, CTSK, CYP2E1, DAO, DBH, DCT, DDC, DIO1, DIO2, DIO3, DRD1, DRD2,
DRD3, DRD4, DUOX1, DUOX2, DUOXA1, DUOXA2, EDNRA, FAH, FOXE1, GATA3, GCH1, GIPC1, HPN, HPRT1, HTR1A, INSM1, ITGAM, ITGB2, IYD, KL, MAOA, MAOB, MC1R, MFSD12, MGRN1,
NPR1, NPY, NT5DC2, OCA2, OPN3, PAH, PARK7, PAX8, PMEL, PNMT, POMC, PRKN, RAB38, RAPGEF2, RNF180, SLC16A2, SLC1A1, SLC26A7, SLC45A2, SLC5A5, SLCO1C1, SNCA, SNCAIP, SULT1A1, SULT1A2,
SULT1A3, SULT1A4, SULT1B1, SULT2A1, TACR3, TG, TGFB2, TH, TPH1, TPH2, TPO, TRPC1, TYR, TYRP1, VPS35, WNT5A, ZEB2
